microRNA set: regulation of DNA-templated transcription elongation
Species: Homo sapiens
Database: miEAA, miRPathDB GO Biological process mature

microRNAs (7):
hsa-miR-133b hsa-miR-615-3p hsa-miR-517c-3p hsa-miR-138-5p hsa-miR-517b-3p hsa-miR-517a-3p hsa-miR-149-5p
